Organism: Homo sapiens
Source: Alliance of Genome Resources disease annotations
Further genes annotated only to more specific terms: 1318
Evidence codes: IAGP association of genotype and phenotype; IEA electronic annotation; IEP expression pattern

Associated genes (6):
- ACAT1 (acetyl-CoA acetyltransferase 1): implicated, IAGP PMID:7617578
- MGAT2 (alpha-1,6-mannosyl-glycoprotein 2-beta-N-acetylglucosaminyltransferase): implicated via orthology, IEA based on gly-20 (Cel)
- MPI (mannose phosphate isomerase): implicated, IAGP PMID:9525984
- OXCT1 (3-oxoacid CoA-transferase 1): marker, IEP PMID:8844009
- TALDO1 (transaldolase 1): implicated, IAGP PMID:11283793; IAGP | implicated via orthology, IEA based on tald-1 (Cel)
- TPI1 (triosephosphate isomerase 1): implicated, IAGP PMID:9338582

Disease: carbohydrate metabolic disorder
An inherited metabolic disorder that affect the catabolism and anabolism of carbohydrates.
Identifier: DOID:2978
Synonyms: carbohydrate metabolism, inborn error; carbohydrate metabolism, inborn errors; disorder of carbohydrate transport and metabolism; inborn carbohydrate metabolism disorder; inborn errors of carbohydrate metabolism
Parent terms: is a inherited metabolic disorder
Child terms with annotated genes: PHGDH deficiency (1); glycogen metabolism disorder (31); Ogden syndrome (2); glycerol kinase deficiency (3); congenital disorder of deglycosylation (2); isolated glycolic aciduria (1); pentosuria (1); D-glyceric aciduria (1); congenital sucrase-isomaltase deficiency (1); congenital lactase deficiency (1); lactose intolerance (1); mucopolysaccharidosis (19); fucosidosis (1); glucosephosphate dehydrogenase deficiency (5); primary hyperoxaluria (3); glycoproteinosis (9); pyruvate decarboxylase deficiency (9); pyruvate carboxylase deficiency disease (1); glucose metabolism disease (1163); fructose-1,6-bisphosphatase deficiency (1); congenital disorder of glycosylation (69); multiple carboxylase deficiency (2); Fructose Metabolism, Inborn Errors (3); Pyruvate Metabolism, Inborn Errors (31); Mannosidase Deficiency Diseases (2); galactosemia (7)
